Phenotype: Polymicrogyria
Organism: Homo sapiens
Source: Human Phenotype Ontology gene annotations
Polymicrogyria is a congenital malformation of the cerebral cortex characterized by abnormal cortical layering (lamination) and an excessive number of small gyri (folds).
Identifier: HP:0002126
Synonyms: More grooves in brain
Parent terms: is a Abnormal cortical gyration
Child terms with annotated genes: Frontal polymicrogyria (7); Unilateral polymicrogyria (1); Perisylvian polymicrogyria (35); Bilateral polymicrogyria (7); Focal polymicrogyria (4)

Genes with this phenotype in their diseases (171):
- ACTB: Baraitser-Winter cerebrofrontofacial syndrome (ORPHA:2995, very frequent)
- ACTG1: Baraitser-Winter cerebrofrontofacial syndrome (ORPHA:2995, very frequent)
- AHI1 (Abelson helper integration site 1): Joubert syndrome with ocular anomaly (ORPHA:220493, occasional); Isolated Joubert syndrome (ORPHA:475, occasional)
- AKT3: Megalencephaly-polymicrogyria-postaxial polydactyly-hydrocephalus syndrome (ORPHA:83473, very frequent); Hemimegalencephaly (ORPHA:99802, frequent); megalencephaly-polymicrogyria-polydactyly-hydrocephalus syndrome 2 (OMIM:615937)
- ARHGAP31: Adams-Oliver syndrome 1 (OMIM:100300)
- ARL13B: Isolated Joubert syndrome (ORPHA:475, occasional)
- ARL3: Isolated Joubert syndrome (ORPHA:475, occasional)
- ARMC9: Isolated Joubert syndrome (ORPHA:475, occasional)
- ATN1: congenital hypotonia, epilepsy, developmental delay, and digital anomalies (OMIM:618494, 4/8)
- ATP1A2: fetal akinesia, respiratory insufficiency, microcephaly, polymicrogyria, and dysmorphic facies (OMIM:619602, 4/4)
- ATP6V0A2: autosomal recessive cutis laxa type 2A (OMIM:219200); Autosomal recessive cutis laxa type 2, classic type (ORPHA:357074, frequent)
- ATP6V1A: Autosomal recessive cutis laxa type 2, classic type (ORPHA:357074, frequent)
- ATP6V1B2: DOORS syndrome (ORPHA:79500, very rare)
- ATP6V1E1: Autosomal recessive cutis laxa type 2, classic type (ORPHA:357074, frequent)
- B3GALNT2: Walker-Warburg syndrome (ORPHA:899, very frequent); muscular dystrophy-dystroglycanopathy (congenital with brain and eye anomalies), type a, 11 (OMIM:615181, 2/7)
- B4GAT1: Walker-Warburg syndrome (ORPHA:899, very frequent)
- B9D1: Isolated Joubert syndrome (ORPHA:475, occasional)
- B9D2: Isolated Joubert syndrome (ORPHA:475, occasional)
- BMPER: diaphanospondylodysostosis (OMIM:608022)
- C2CD3: orofaciodigital syndrome type 14 (OMIM:615948)
- CBY1: Isolated Joubert syndrome (ORPHA:475, occasional)
- CCDC88A: PEHO-like syndrome (OMIM:617507, 3/3)
- CCND2 (cyclin D2): Megalencephaly-polymicrogyria-postaxial polydactyly-hydrocephalus syndrome (ORPHA:83473, very frequent); megalencephaly-polymicrogyria-polydactyly-hydrocephalus syndrome 3 (OMIM:615938, 12/12)
- CEP104: Isolated Joubert syndrome (ORPHA:475, occasional)
- CEP120: Joubert syndrome with ocular anomaly (ORPHA:220493, occasional); Isolated Joubert syndrome (ORPHA:475, occasional)
- CEP41: Joubert syndrome with ocular anomaly (ORPHA:220493, occasional); Isolated Joubert syndrome (ORPHA:475, occasional)
- COL18A1 (collagen type XVIII alpha 1 chain): Knobloch syndrome 1 (OMIM:267750, 4/13)
- COL25A1: Congenital fibrosis of extraocular muscles (ORPHA:45358, occasional)
- COL3A1: polymicrogyria with or without vascular-type Ehlers-Danlos syndrome (OMIM:618343)
- COL4A1: Walker-Warburg syndrome (ORPHA:899, very frequent)
- COL4A2 (collagen type IV alpha 2 chain): brain small vessel disease 2A, autosomal dominant (OMIM:614483, 2/2)
- CPLANE1: Isolated Joubert syndrome (ORPHA:475, occasional); orofaciodigital syndrome type 6 (OMIM:277170, 1/12)
- CPT2: carnitine palmitoyl transferase II deficiency, neonatal form (OMIM:608836); Carnitine palmitoyl transferase II deficiency, neonatal form (ORPHA:228308, occasional)
- CRPPA: Walker-Warburg syndrome (ORPHA:899, very frequent); muscular dystrophy-dystroglycanopathy (congenital with brain and eye anomalies), type A, 7 (OMIM:614643)
- CSPP1: Isolated Joubert syndrome (ORPHA:475, occasional)
- CUL4B: intellectual developmental disorder, X-linked, syndromic, Cabezas type (OMIM:300354, occasional)
- DAG1: Muscle-eye-brain disease with bilateral multicystic leucodystrophy (ORPHA:370997, frequent); Walker-Warburg syndrome (ORPHA:899, very frequent); muscular dystrophy-dystroglycanopathy (congenital with brain and eye anomalies), type A9 (OMIM:616538, 2/2)
- DEPDC5: Familial focal epilepsy with variable foci (ORPHA:98820, very rare); developmental and epileptic encephalopathy 111 (OMIM:620504, 5/8)
- DHCR24: Desmosterolosis (ORPHA:35107, occasional)
- DHX37: neurodevelopmental disorder with brain anomalies and with or without vertebral or cardiac anomalies (OMIM:618731, 2/5)
- DOCK6: Adams-Oliver syndrome 2 (OMIM:614219, occasional)
- EIF2AK2: leukoencephalopathy, developmental delay, and episodic neurologic regression syndrome (OMIM:618877, 1/9)
- EML1: band heterotopia of brain (OMIM:600348, 4/4)
- EOMES: Microcephaly-polymicrogyria-corpus callosum agenesis syndrome (ORPHA:171703, frequent)
- ERCC1: cerebrooculofacioskeletal syndrome 4 (OMIM:610758, 1/1)
- ERMARD: 6q terminal deletion syndrome (ORPHA:75857, very frequent)
- ESAM: neurodevelopmental disorder with intracranial hemorrhage, seizures, and spasticity (OMIM:620371, 1/1)
- FAAP100: Fanconi anemia complementation group X (OMIM:621258, 1/3)
- FBXL4: mitochondrial DNA depletion syndrome 13 (OMIM:615471, 1/1)
- FBXO28: developmental and epileptic encephalopathy 100 (OMIM:619777, 1/9)
- FDFT1: squalene synthase deficiency (OMIM:618156, 1/3)
- FH (fumarate hydratase): fumaric aciduria (OMIM:606812)
- FIG4 (FIG4 phosphoinositide 5-phosphatase): bilateral parasagittal parieto-occipital polymicrogyria (OMIM:612691, 3/3)
- FKRP: muscular dystrophy-dystroglycanopathy (congenital with brain and eye anomalies), type A1 (OMIM:236670); Walker-Warburg syndrome (ORPHA:899, very frequent); Congenital muscular dystrophy with cerebellar involvement (ORPHA:370959, occasional)
- FKTN: muscular dystrophy-dystroglycanopathy (congenital with brain and eye anomalies), type A1 (OMIM:236670); Walker-Warburg syndrome (ORPHA:899, very frequent); muscular dystrophy-dystroglycanopathy (congenital with brain and eye anomalies), type A, 4 (OMIM:253800)
- FLVCR2: proliferative vasculopathy and hydranencephaly-hydrocephaly syndrome (OMIM:225790, 1/7)
- GMPPB: Congenital muscular dystrophy with cerebellar involvement (ORPHA:370959, occasional)
- GNB1: Global developmental delay-neuro-ophthalmological abnormalities-seizures-intellectual disability syndrome (ORPHA:488613, very rare); intellectual developmental disorder, autosomal dominant 42 (OMIM:616973, 1/13)
- GPHN: sulfite oxidase deficiency due to molybdenum cofactor deficiency type C (OMIM:615501, 1/1)
- GPSM2 (G protein signaling modulator 2): Chudley-McCullough syndrome (OMIM:604213, 9/9); Chudley-McCullough syndrome (ORPHA:314597, frequent)
- GRIN1: neurodevelopmental disorder with or without hyperkinetic movements and seizures, autosomal dominant (OMIM:614254, very rare)
- HSD17B4: d-bifunctional protein deficiency (OMIM:261515, 7/11)
- HYLS1: Isolated Joubert syndrome (ORPHA:475, occasional)
- IBA57: Multiple mitochondrial dysfunctions syndrome type 3 (ORPHA:363424, occasional); multiple mitochondrial dysfunctions syndrome 3 (OMIM:615330, 1/1)
- IFT74: Isolated Joubert syndrome (ORPHA:475, occasional)
- INPP5E: Joubert syndrome with ocular anomaly (ORPHA:220493, occasional); Isolated Joubert syndrome (ORPHA:475, occasional)
- KATNB1: lissencephaly 6 with microcephaly (OMIM:616212)
- KATNIP: Isolated Joubert syndrome (ORPHA:475, occasional)
- KIAA0586: Isolated Joubert syndrome (ORPHA:475, occasional); short-rib thoracic dysplasia 14 with polydactyly (OMIM:616546, 3/8)
- KIAA0753: Isolated Joubert syndrome (ORPHA:475, occasional)
- KIF21A: Congenital fibrosis of extraocular muscles (ORPHA:45358, occasional)
- KIF26A: cortical dysplasia, complex, with other brain malformations 11 (OMIM:620156, 2/5)
- KIF5C: complex cortical dysplasia with other brain malformations 2 (OMIM:615282, 4/4)
- KIFBP: Goldberg-Shprintzen syndrome (OMIM:609460, 6/10)
- KLHL15: intellectual developmental disorder, X-linked 103 (OMIM:300982, 1/1)
- LAGE3 (L antigen family member 3): Galloway-Mowat syndrome 2, X-linked (OMIM:301006, 1/3)
- LAMC3 (laminin subunit gamma 3): occipital pachygyria and polymicrogyria (OMIM:614115, 3/3)
- LARGE1: muscular dystrophy-dystroglycanopathy (congenital with brain and eye anomalies), type A1 (OMIM:236670); Walker-Warburg syndrome (ORPHA:899, very frequent)
- LONP1 (lon peptidase 1, mitochondrial): Pyruvate dehydrogenase E1-alpha deficiency (ORPHA:79243, occasional)
- MAN2C1: congenital disorder of deglycosylation 2 (OMIM:619775, 3/5)
- MAP1B: periventricular nodular heterotopia 9 (OMIM:618918, 3/5)
- MBOAT7: intellectual developmental disorder, autosomal recessive 57 (OMIM:617188, 2/6)
- MECP2: severe neonatal-onset encephalopathy with microcephaly (OMIM:300673); MECP2-related severe neonatal encephalopathy (ORPHA:209370, occasional)
- MKS1: Joubert syndrome with ocular anomaly (ORPHA:220493, occasional); Isolated Joubert syndrome (ORPHA:475, occasional)
- MN1: CEBALID syndrome (OMIM:618774, 2/3)
- MSL2: Karayol-Borroto-Haghshenas neurodevelopmental syndrome (OMIM:620985, 1/3)
- MTOR: Hemimegalencephaly (ORPHA:99802, frequent); Macrocephaly-intellectual disability-neurodevelopmental disorder-small thorax syndrome (ORPHA:457485, occasional)
- NAA60: basal ganglia calcification, idiopathic, 9, autosomal recessive (OMIM:620786, 1/6)
- NEDD4L: periventricular nodular heterotopia 7 (OMIM:617201, 1/7)
- NPHP1: Joubert syndrome with renal defect (ORPHA:220497, occasional)
- NPRL2: Familial focal epilepsy with variable foci (ORPHA:98820, very rare)
- NPRL3: Familial focal epilepsy with variable foci (ORPHA:98820, very rare)
- NSDHL: CK syndrome (ORPHA:251383, very frequent); CK syndrome (OMIM:300831)
- OCLN: pseudo-TORCH syndrome 1 (OMIM:251290)
- OFD1: Isolated Joubert syndrome (ORPHA:475, occasional)
- PAX6: aniridia 1 (OMIM:106210)
- PDE6D: Isolated Joubert syndrome (ORPHA:475, occasional)
- PDHA1: Pyruvate dehydrogenase E1-alpha deficiency (ORPHA:79243, occasional)
- PEX1: peroxisome biogenesis disorder 1A (Zellweger) (OMIM:214100, 1/1); Zellweger syndrome (ORPHA:912, frequent)
- PEX10: Zellweger syndrome (ORPHA:912, frequent)
- PEX11B: Zellweger syndrome (ORPHA:912, frequent)
- PEX12 (peroxisomal biogenesis factor 12): Zellweger syndrome (ORPHA:912, frequent)
- PEX13: peroxisome biogenesis disorder 11A (Zellweger) (OMIM:614883); Zellweger syndrome (ORPHA:912, frequent)
- PEX14: peroxisome biogenesis disorder 13A (Zellweger) (OMIM:614887, 1/1); Zellweger syndrome (ORPHA:912, frequent)
- PEX16: Zellweger syndrome (ORPHA:912, frequent)
- PEX19 (peroxisomal biogenesis factor 19): Zellweger syndrome (ORPHA:912, frequent)
- PEX2: peroxisome biogenesis disorder 5A (Zellweger) (OMIM:614866); Zellweger syndrome (ORPHA:912, frequent)
- PEX26 (peroxisomal biogenesis factor 26): peroxisome biogenesis disorder 7A (Zellweger) (OMIM:614872, 1/1); Zellweger syndrome (ORPHA:912, frequent)
- PEX3: Zellweger syndrome (ORPHA:912, frequent)
- PEX5: Zellweger syndrome (ORPHA:912, frequent)
- PEX6: Zellweger syndrome (ORPHA:912, frequent)
- PHOX2A: Congenital fibrosis of extraocular muscles (ORPHA:45358, occasional)
- PI4KA: Gastrointestinal Defects and Immunodeficiency Syndrome 2 (OMIM:619708, 3/10)
- PIBF1: Isolated Joubert syndrome (ORPHA:475, occasional)
- PIGB: developmental and epileptic encephalopathy, 80 (OMIM:618580, 2/14)
- PIK3CA (phosphatidylinositol-4,5-bisphosphate 3-kinase catalytic subunit alpha): Hemimegalencephaly (ORPHA:99802, frequent); CLOVES syndrome (ORPHA:140944, occasional); Megalencephaly-capillary malformation-polymicrogyria syndrome (ORPHA:60040, occasional); 1 more
- PIK3R2: Megalencephaly-polymicrogyria-postaxial polydactyly-hydrocephalus syndrome (ORPHA:83473, very frequent); megalencephaly-polymicrogyria-polydactyly-hydrocephalus syndrome 1 (OMIM:603387, 13/13)
- POLR3A (RNA polymerase III subunit A): Wiedemann-Rautenstrauch syndrome (ORPHA:3455, occasional)
- POMGNT1: muscular dystrophy-dystroglycanopathy (congenital with brain and eye anomalies), type A3 (OMIM:253280); Walker-Warburg syndrome (ORPHA:899, very frequent); Congenital muscular dystrophy with cerebellar involvement (ORPHA:370959, occasional)
- POMGNT2 (protein O-linked mannose N-acetylglucosaminyltransferase 2 (beta 1,4-)): Walker-Warburg syndrome (ORPHA:899, very frequent)
- POMK: Walker-Warburg syndrome (ORPHA:899, very frequent); Congenital muscular dystrophy with cerebellar involvement (ORPHA:370959, occasional)
- POMT1: muscular dystrophy-dystroglycanopathy (congenital with brain and eye anomalies), type A1 (OMIM:236670); Walker-Warburg syndrome (ORPHA:899, very frequent); Congenital muscular dystrophy with cerebellar involvement (ORPHA:370959, occasional)
- POMT2: muscular dystrophy-dystroglycanopathy (congenital with brain and eye anomalies), type A1 (OMIM:236670); Walker-Warburg syndrome (ORPHA:899, very frequent); Congenital muscular dystrophy with cerebellar involvement (ORPHA:370959, occasional)
- PPP1R12A: genitourinary and/or brain malformation syndrome (OMIM:618820, 1/12)
- PTEN: Lhermitte-Duclos disease (ORPHA:65285, very frequent)
- RAB18 (RAB18, member RAS oncogene family): Warburg micro syndrome 3 (OMIM:614222, 4/7)
- RAB3GAP2: Warburg micro syndrome 2 (OMIM:614225, 1/1)
- RAC1: intellectual developmental disorder, autosomal dominant 48 (OMIM:617751, 1/6); Microcephaly-corpus callosum and cerebellar vermis hypoplasia-facial dysmorphism-intellectual disability syndrome (ORPHA:500159, occasional)
- RECQL4: Baller-Gerold syndrome (OMIM:218600)
- RNU4ATAC: microcephalic osteodysplastic primordial dwarfism type I (OMIM:210710, 4/10)
- ROBO1: neurooculorenal syndrome (OMIM:620305, 1/3)
- RPGRIP1L: Joubert syndrome with renal defect (ORPHA:220497, occasional)
- RRAGC: Long-Olsen-Distelmaier syndrome (OMIM:620609, 1/3)
- RTTN: microcephalic primordial dwarfism due to RTTN deficiency (OMIM:614833, 4/9); Microcephalic cortical malformations-short stature due to RTTN deficiency (ORPHA:468631, frequent)
- RXYLT1: Walker-Warburg syndrome (ORPHA:899, very frequent)
- SCN3A (sodium voltage-gated channel alpha subunit 3): developmental and epileptic encephalopathy, 62 (OMIM:617938, 2/6); Familial focal epilepsy with variable foci (ORPHA:98820, very rare)
- SF3B4: Nager acrofacial dysostosis (OMIM:154400)
- SLC5A6: neurodegeneration, infantile-onset, biotin-responsive (OMIM:618973, 1/1)
- SMO: Curry-Jones syndrome (OMIM:601707, 2/10)
- SNAP29: CEDNIK syndrome (ORPHA:66631, frequent); CEDNIK syndrome (OMIM:609528, 4/4)
- SNAPIN (SNAP associated protein): neurodevelopmental disorder with structural brain abnormalities and craniofacial abnormalities (OMIM:621393, 1/1)
- SON: ZTTK syndrome (ORPHA:500150, occasional)
- SRD5A3: SRD5A3-congenital disorder of glycosylation (OMIM:612379)
- SUFU: Isolated Joubert syndrome (ORPHA:475, occasional); Joubert syndrome 32 (OMIM:617757, 2/4)
- SUZ12: Imagawa-Matsumoto syndrome (OMIM:618786, 1/13)
- TBC1D24: DOORS syndrome (ORPHA:79500, very rare)
- TCP1 (t-complex 1): intellectual developmental disorder with polymicrogyria and seizures (OMIM:621021, 4/5)
- TCTN1: Isolated Joubert syndrome (ORPHA:475, occasional)
- TCTN2: Isolated Joubert syndrome (ORPHA:475, occasional); Joubert syndrome 24 (OMIM:616654, 1/1)
- TCTN3: Isolated Joubert syndrome (ORPHA:475, occasional)
- TMEM218: Isolated Joubert syndrome (ORPHA:475, occasional)
- TMEM237: Joubert syndrome with renal defect (ORPHA:220497, occasional); Isolated Joubert syndrome (ORPHA:475, occasional)
- TMEM67: Isolated Joubert syndrome (ORPHA:475, occasional)
- TMTC3: lissencephaly 8 (OMIM:617255, 1/9)
- TMX2: neurodevelopmental disorder with microcephaly, cortical malformations, and spasticity (OMIM:618730, 5/13)
- TOGARAM1: Isolated Joubert syndrome (ORPHA:475, occasional)
- TP53RK: Galloway-Mowat syndrome 4 (OMIM:617730, 2/4)
- TRMT10C: combined oxidative phosphorylation defect type 30 (OMIM:616974, 1/2)
- TRRAP: developmental delay with or without dysmorphic facies and autism (OMIM:618454)
- TUBA1A: Congenital fibrosis of extraocular muscles (ORPHA:45358, occasional); lissencephaly due to TUBA1A mutation (OMIM:611603); Lissencephaly due to TUBA1A mutation (ORPHA:171680, occasional)
- TUBA8: Polymicrogyria with optic nerve hypoplasia (ORPHA:250972, very frequent)
- TUBB2B: Congenital fibrosis of extraocular muscles (ORPHA:45358, occasional); Polymicrogyria due to TUBB2B mutation (ORPHA:300573, very frequent); complex cortical dysplasia with other brain malformations 7 (OMIM:610031, 5/5)
- TUBB3: Congenital fibrosis of extraocular muscles (ORPHA:45358, occasional); Cortical dysgenesis with pontocerebellar hypoplasia due to TUBB3 mutation (ORPHA:300570, frequent)
- TUFM: combined oxidative phosphorylation defect type 4 (OMIM:610678)
- USP18: pseudo-TORCH syndrome 2 (OMIM:617397)
- VPS4A: cerebellar hypoplasia-intellectual disability-congenital microcephaly-dystonia-anemia-growth retardation syndrome (OMIM:619273, 1/6)
- WDR62: microcephaly 2, primary, autosomal recessive, with or without cortical malformations (OMIM:604317)
- WT1: aniridia 1 (OMIM:106210)
- ZEB2: Mowat-Wilson syndrome due to a ZEB2 point mutation (ORPHA:261552, very rare); Mowat-Wilson syndrome due to monosomy 2q22 (ORPHA:261537, very rare)
- ZNHIT3: PEHO syndrome (OMIM:260565)
- ZRSR2: orofaciodigital syndrome 21 (OMIM:301132, 1/1)

Genes in whose patients this phenotype was looked for and not seen (1):
- ARMC9 : Joubert syndrome 30 (OMIM:617622, 0/11)

Further genes annotated to more specific terms (38):
ADGRG1, SHMT2, PTCH1, FGF8, TGIF1, KAT5, SHH, SIX3, NODAL, TBC1D20, PPFIBP1, GAS1, SRPX2, ZIC2, DLL1, DYNC1H1, RAB3GAP1, ITGAV, CRIPTO, NDN, MAGEL2, TUBB, ODC1, ARHGEF9, CILK1,
DISP1, ATP1A3, FOXH1, MED16, GLI2, STIL, SNRPN, NANS, CDON, SIN3A, BICD2, OCA2, MICU1
